Organism: Homo sapiens
Source: DSigDB
Evidence: kinase inhibitor profiling, LINCS panel

Targets (6):
- DCLK1 (doublecortin like kinase 1): 0.9% of control activity at 10uM
- DCLK2 (doublecortin like kinase 2): 0.7% of control activity at 10uM
- MAPK7 (mitogen-activated protein kinase 7): 0.0% of control activity at 10uM
- PLK4 (polo like kinase 4): 2.8% of control activity at 10uM
- ROS1 (ROS proto-oncogene 1, receptor tyrosine kinase): 15.0% of control activity at 10uM
- TNK1 (tyrosine kinase non receptor 1): 7.8% of control activity at 10uM

Compound: XMD8-92
